Neutrophil, Heart
Homo sapiens, CellMarker 2.0

Cell Ontology: CL:0000775
Papers: Single-cell RNA-sequencing reveals profound changes in circulating immune cell in patients with heart failure. Cardiovascular research 2020 (PMID 32311026)
Tissue: Heart
Condition: normal

Marker genes (2):
- ELANE (elastase, neutrophil expressed): experiment (PMID 32311026)
- FUT: experiment (PMID 32311026)
